Organism: Gallus gallus
Source: Gene Ontology annotations
Aspect: biological process
Evidence codes: IEA electronic annotation

Genes annotated directly (1):
- DACT1 (dishevelled binding antagonist of beta catenin 1): involved in, IEA

GO term: embryonic hindgut morphogenesis
The process in which the anatomical structures of the hindgut are generated and organized, during the embryonic phase.
Identifier: GO:0048619
Parent terms: is a embryonic morphogenesis; part of hindgut morphogenesis
